Gene group: Cysteine-type otu deubiquitinases (OTU-DUB-C)
Species: Drosophila melanogaster
Database: FlyBase gene groups
Identifier: FBgg0001680
Parent terms: subgroup of Cysteine-type deubiquitinases (CYS-DUB)

Members (5):
CG7857, trbd, CG4968, Duba, Yod1
